Organism: Homo sapiens
Source: DisGeNET, all sources
Class: Finding

Score 0.1 to 0.3 (11):
- ARSA (arylsulfatase A)
- CLN8 (CLN8 transmembrane ER and ERGIC protein)
- GLB1 (galactosidase beta 1)
- HEXB (hexosaminidase subunit beta)
- PSAP (prosaposin)
- SDHA (succinate dehydrogenase complex flavoprotein subunit A)
- SDHB (succinate dehydrogenase complex iron sulfur subunit B)
- SDHD (succinate dehydrogenase complex subunit D)
- BSCL2 (BSCL2 lipid droplet biogenesis associated, seipin)
- KCTD7 (potassium channel tetramerization domain containing 7)
- SDHAF1 (succinate dehydrogenase complex assembly factor 1)

Disease: Progressive psychomotor deterioration
UMLS: C1856565
